# Memory Stem Cell(Tscm), Undefined

Organism: Homo sapiens
Source: CellMarker 2.0
Tissue: Undefined
Condition: normal

Marker genes (10):
- SELL (selectin L): reported as CD62L; review (PMID 33782027)
- CD45RA: review (PMID 33782027)
- CCR7 (C-C motif chemokine receptor 7): review (PMID 33782027)
- IL7R (interleukin 7 receptor): review (PMID 33782027)
- CD27 (CD27 molecule): review (PMID 33782027)
- ITGAL (integrin subunit alpha L): reported as LFA-1; review (PMID 33782027)
- IL2RB (interleukin 2 receptor subunit beta): reported as CD122; review (PMID 33782027)
- CD28 (CD28 molecule): review (PMID 33782027)
- CXCR3 (C-X-C motif chemokine receptor 3): review (PMID 33782027)
- FAS (Fas cell surface death receptor): reported as CD95; review (PMID 33782027)

Papers: Memory T-Cell Heterogeneity and Terminology. Cold Spring Harbor perspectives in biology 2021 (PMID 33782027)
